# Lagos bat lyssavirus polymerase (gene: L)

Organism: Homo sapiens
Source: Enrichr library Virus-Host PPI P-HIPSTer 2020
Set type: human proteins that interact, or are predicted to interact, with a virus or viral protein
Resource: http://phipster.org/

Genes (13):
DNAL4, DYNLL1, DYNLL2, RB1, RBL1, RBL2, SFN, YWHAB, YWHAE, YWHAG, YWHAH, YWHAQ, YWHAZ
